Gene list: lymphatic system disease
Species: Homo sapiens
Database: Harmonizome dataset DISEASES Text-mining Gene-Disease Association Evidence Scores
Description: An immune system disease that is located_in the lymphatic system. (Human Disease Ontology, DOID_75)
Set type: disease
Association: gene-disease associations from automated text-mining of biomedical literature
Measurement: association by text-mining

Genes (926):
UNC13D, SMPD1, CD68, STX11, NPC1, PRF1, NPC2, CA8, STXBP2, FOXC2, LYZ, FTL, FTH1, RAB27A, VEGFC, CD4, SH2D1A, FHL2, ITPKC, FLT4, SOX18, CRP, CD1A, CCBE1, CD207,
CD163, IL2RA, SLC29A3, ALB, TNF, CD79A, S100A9, NCAM1, PROX1, PDSS1, LYVE1, SMUG1, FSCN3, CD34, ACP3, FSCN1, FSCN2, CD5, HAVCR1, LYST, TNFRSF8, PTPRC, CHIT1, TIA1, GZMB,
IL6, PDPN, THPO, PALS1, FOXP3, AHSG, ITGAE, IL1RN, VEGFD, PGM1, UNC13B, S100A12, CD1C, PTCRA, GJC2, CD19, IL2, IL10, GOT1, F2, GOT2, ITGAM, IL1B, XIAP, HBA2,
ACE, IVL, AVP, GBA1, HBA1, CPXM1, ALPG, ALPP, ALPL, RAB17, SMPD2, GATA2, MPO, HMGA2, HSF4, CD7, NAAA, PDLIM7, ICAM1, MVK, SRCIN1, F8, CCR7, HPR, ITGA9,
TNFRSF1B, HP, VTI1B, NPB, OAT, IFNGR1, MYO5A, FUT4, B3GAT1, EXOSC8, F3, ALK, PTPN14, CSF2, IL1A, FCGR2A, CXCL10, RAB20, HRAS, MFF, KRAS, KLK3, HEXA, M6PR, CD209,
GLIS2, MMP9, NRAS, CSF1R, IL4, IL12RB1, PINX1, CD40, IKBKG, CD86, MEFV, EMILIN1, TNFRSF1A, PELI1, IL18, RAB37, LAMP1, HLA-C, FOXP2, VWA7, ITGAL, NUP153, TP53, AP3B1, NF1,
CNPY4, RAB28, SELE, HSPD1, RAB6A, EVL, SCN10A, KIF11, CCL21, BLK, UGCG, TFRC, PHYH, B2M, CCL2, TG, TLR2, CD80, STAB1, ZNF135, RAB9A, RFXANK, CLEC4C, PLXNA1, CABIN1,
HLA-A, NRP2, MTOR, CD83, MLN, SELL, CD40LG, SNX24, TLR4, CD22, RAB10, NSF, GLMN, VCAM1, LACTB2, RPE, GGT1, ENO2, PROS1, ITGA4, DEAF1, ARAF, CCL3L1, CASP3, RAB18,
LCK, PIGA, FLNC, CYBB, MMP8, AARSD1, TP63, NPC1L1, MYD88, NELFCD, U2AF2, CX3CR1, SERPINA4, GUSB, LY96, CCL18, OR10A4, SNRK, CCR2, EIF2S3, PPP1R14C, ABCA1, PIDD1, ZCCHC14, SNAP23,
VEGFA, CD1B, CXCL9, LCAT, SHOX, PCNA, CD38, IRF6, TGFB1, TRAFD1, PMF1, STXBP1, PTX3, MLPH, CD84, EXOSC5, PPL, CXCL13, THY1, CCL22, MMP12, ARSI, TF, CXCL8, NAALADL2,
SYTL5, TFAP2A, CTLA4, SCRT1, MLH1, RAB2A, FXYD5, RAB11A, FASLG, PRTN3, CCR5, ADM, CD8B, S100Z, CD69, IFNE, CD58, GDI2, PLA2G15, SMAD5, TLR9, ELANE, LNX1, IFNA1, PLAT,
POMC, SHC4, MLANA, CRNN, SST, CHMP1A, KIAA1549, COX6CP4, ARAP3, ALYREF, RASA1, RAB5A, APOA1, HLA-DOB, SULT4A1, IFNG, CD47, MMP3, CD180, APLF, RAB23, TARM1, IL18BP, IRAK4, FAM167A,
STX7, TIMP1, RAB4B, KCNN2, BAG6, IFNA2, SKIC3, VEGFB, CD8A, WDR76, CDH1, FBXO3, CD27, CCR6, NCF2, SERPINC1, FCGR2B, FGFBP2, AP4E1, LPA, EPSTI1, PDGFB, VAMP8, CALCRL, APOB,
FAP, CCL19, CD44, TARP, CR1, ICAM3, LCP2, GNLY, CD6, G6PD, SUCLG2, SLC11A1, IL17A, UBASH3B, TSPO, C1QB, AGER, NOD2, CSMD3, MNX1, KDR, MAGT1, DSP, PLEK2, CSDE1,
CLNS1A, CORO1A, CD101, PTPN11, PCP2, CDH9, FGF2, POLR3B, APOD, CDKN2A, CD52, MIR27B, VWF, CCL4, TMSB15A, GAA, CX3CL1, SIRPA, TACC3, FLT1, HLA-B, INSC, CMAHP, RPS8, CAMK2D,
SKIC2, EPN1, CCNB3, SLAMF1, RETN, MSTO1, CCL3, SYP, MUC6, RIN2, TNNI3, IGKC, CTSE, RAMP2, AGGF1, MIR4315-1, MIR4315-2, TBX21, ARL6IP5, PEPD, BATF3, S100A6, CLEC5A, TSC2, SCD5,
CCL5, ARSH, LAMP3, CALCA, HBB, HMOX1, EIF2AK1, CTSB, MAP2K1, CDK5RAP3, IL15, PFKP, RAB3A, CYBA, SLC35B2, PRSS30P, TCF3, APOE, LAP3, TRPC4AP, SELENOI, NOD1, LDHAL6B, BCL2, FLNA,
GJA1, CAND2, AR, FOXC1, SLC5A7, SP110, DOCK8, HLA-DRB3, CEACAM6, TIMD4, FRG1, CYGB, CD93, GLB1, FOXN1, SLC75A1, GPT, XAF1, ASAH1, NLRP3, VPS4A, PSAP, GBE1, SCN2A, UGT8,
GBA2, JMJD6, CAT, LBP, LCOR, PSMG3, GALC, HCRT, GAL3ST1, IL21R, ABL2, ABHD16A, LSS, KRT84, GRIN3A, ELP2, NFAT5, S100A13, COPB2, CLEC3A, TCTA, NR1H2, ACKR3, CLEC2B, HLA-DQA1,
BCAM, PKLR, HLA-DQA2, LTBR, EHD1, TMPRSS13, HMGCR, UBE2K, DCK, PSMD4, SP140, SERPINA1, CD177, SREBF1, SECISBP2, CALB1, HSPBP1, ARSA, FCGR1A, ERAP1, PVALB, INSIG1, KITLG, SCG5, HLA-DQB1,
EFNB2, ADA, TSHR, CD276, IL12B, SPEG, MMP24, CD99, SERPINB8, CDK5, CD5L, USP6, PKM, LY75, SEMA6A, BET1, ANK1, MIF, ADGRV1, MADCAM1, PNP, HBD, KCNJ13, LCP1, F5,
VIPR2, CCL20, TGFBR2, TPTE, HNRNPL, LDLR, FGR, HLA-DQB3, CLMP, ITSN1, MICA, GATA3, SACS, UROS, ITGA2B, BCHE, TNFSF13B, PRIMA1, PPP1R15A, CLEC10A, CILP, SLC50A1, SP6, PRRC2A, CPN1,
FSTL1, PIK3R1, ENO1, EPX, NAGA, MMP2, WEE1, IFITM3, DCD, CALB2, NKX2-1, AMT, BIN2, SEPTIN1, MSH5, MN1, ITGAX, ITGAD, PLS3, SPTB, BHLHE41, MMP28, HBE1, CDK11A, GSN,
DERA, B4GALNT1, SOAT1, GM2A, TNFRSF18, SEBOX, ZNF410, GRIA3, CTSS, SLC6A19, DNM2, MRAP, IL6ST, FCRL4, IL18RAP, ANGPT2, HRH2, ANKRD11, HPN, BCL11B, FGG, NFATC2, GHRH, NAA50, PKHD1,
CAV1, PLOD2, SLC37A4, FOXD3, SIK1, MT3, GPAT3, GART, CNP, RDH11, TOB1, RHCE, OSTC, RAG1, GRIA4, IFI44L, ETFA, CYS1, AIM2, ERG, NAGLU, PIK3CG, TPP1, FEZF1, TXNL1,
DNASE1L3, TRADD, APTX, FOXO3, FEZF2, GGT2P, KLK8, TOX, PGC, CHGA, SKAP2, WAS, PPBP, IMPDH1, PTGDS, RHD, IFNA21, SI, IL3, CANX, FGFR4, SCARB1, SORT1, NOVA2, TAB1,
FCER2, SLC25A16, CEACAM1, NR1H3, KSR1, TPH2, SERPINA3, IFNA17, ULBP1, LIPE, BIN1, NVL, GPANK1, ADGRL3, FEN1, PDHX, IGLV2-14, CYP2A6, CLEC1B, MITF, SOX17, LUM, TSC1, SPTA1, CELA3B,
GAS6, IFI27, FGF19, MLLT1, GJA4, SNRPD1, NIPBL, LMO2, WAC, ERBB3, SUMF2, FAT4, SARS1, EDARADD, PDCD10, TIE1, NFIC, TPM3, NFIX, FOXL1, WFS1, CUL5, PRB2, TRIM46, GPI,
CALD1, TLR1, FBXO17, FOXO4, AGO2, PDZK1IP1, PTPRB, RNASE2, SCG2, LRP2, LONP1, IL5, ITK, MAML1, ABCC9, PRDM16, PAX5, SRY, ANGPT1, SH2D5, IL7, TRIM33, STXBP3, STX3, ERAS,
HECA, DIO3, RAB8A, GRB2, PLIN2, SP9, IGLV9-49, UBTF, WNT10A, HAL, STAT3, PLA2G2D, MTHFR, GABRA1, GNB1L, KRT7, SEMA3A, RAB4A, MPL, STX6, BCL2A1, UNC13A, NHERF1, CD59, SART3,
IL11, EDN1, AVPR2, SLC38A5, ATP7A, SCYL1, PGF, ADRB1, GPR83, MIB1, METTL13, DPT, TRH, TMC6, LAX1, SAMD11, IRX2, PER2, KRIT1, MAPK1IP1L, SLC7A7, VIM, PER3, RELN, ANXA3,
ZBTB32, FBXO2, UST, PARVA, DUX4L8, MIXL1, NT5E, GZMA, RELT, BCOR, ATF5, USE1, PAX2, NRP1, LRP8, NFKB2, SPOP, PGK1, SERPING1, MUC2, CCNB1, THEM4, U2AF1, BTK, FABP3,
DEK, LDHAL6A, FAM131C, CCR1, DUX4L6, EVPL, EWSR1, DLL1, GJC1, CCL1, VASH1, RNASE3, TCN2, NR2F2, INPPL1, MLLT10, ACTA2, PMEL, TMEM245, TNFAIP2, FGFR1, ALDOC, PDXK, RAB25, GRAP2,
H3-7, SPAM1, ASRGL1, H3-3B, H3-3A, RORC, TNFRSF11B, THBD, CST4, CDH5, NBL1, ACRV1, LGALS3, LPP, OPCML, GRIA2, SIX3, YME1L1, CENPV, TNFSF11, CSMD1, BTNL2, PTPN3, COL1A2, DNTT,
CCR3, PTGS1, FLOT2, LRP6, CD14, REV3L, LTA, MAPK14, MTSS1, SELP, DSPP, ZFHX3, S100B, JAG2, STX4, SPP1, TIMP2, ACVR1, TLR5, ACOT13, COL14A1, SNORA29, ABCG5, PDXP, FUT3,
IGLL5, LRP5, PIK3C2A, HSPA1L, BMP2K, LGMN, HEY2, SHD, CARD17P, LAT, PARD6A, MRC1, CLDN5, HPX, POU5F1, CNOT2, SP100, PMM2, MID2, MSH2, WRAP73, NTM, KRT20, MMP26, SRGN,
GFAP, NOTCH1, PDCD1LG2, MAPK3, SCARB2, MKI67, KCNJ8, CTSK, CDA, SMAD3, CEACAM8, WDFY2, LDHC, HMGB1, CD74, HSPA4, ARF6, SLC17A5, RARA, RETNLB, CD36, STAR, CTSD, ABCG8, ALDOB,
GALNS
